Organism: Homo sapiens
Source: Rat Genome Database disease ontology annotations
Evidence codes: IAGP association of genotype and phenotype

Genes annotated directly (1):
- NUP133 (nucleoporin 133): IAGP from OMIM; IAGP from ClinVar PMID:25741868

Disease: nephrotic syndrome type 18
A familial nephrotic syndrome that has material basis in by homozygous or compound heterozygous mutation in the NUP133 gene on chromosome 1q42.
Identifier: DOID:0080393
Synonyms: NPHS18
Parent terms: is a autosomal recessive disease; is a familial nephrotic syndrome
